Organism: Mus musculus
Source: Enrichr library WikiPathways 2016
Set type: genes taking part in a curated pathway
Resource: http://www.wikipathways.org/index.php/Download_Pathways

Genes (13):
Atm, Brca2, Mre11a, Nbn, Pold1, Pold2, Pold3, Pold4, Rad50, Rad52, Rad54b, Rpa1, Rad51

Set: Homologous recombination Mus musculus WP1258
